# small ribosomal subunit rRNA binding

Organism: Macaca mulatta
Source: Gene Ontology annotations
Aspect: molecular function
Evidence codes: IBA biological aspect of ancestor; IEA electronic annotation

Binding to small ribosomal subunit RNA (SSU rRNA), a constituent of the small ribosomal subunit. In S. cerevisiae, this is the 18S rRNA.

Genes annotated directly (4):
- UTP23 (UTP23 small subunit processome component): enables, IBA
- RPS3 (ribosomal protein S3): enables, IEA
- MAP3K20 (mitogen-activated protein kinase kinase kinase 20): enables, IEA
- MRPS6 (mitochondrial ribosomal protein S6): enables, IBA

Identifier: GO:0070181
Synonyms: 18S rRNA binding; SSU rRNA binding
Parent terms: is a rRNA binding
